microRNA set: PCMT1
Species: Homo sapiens
Database: miEAA, NPInter mature

microRNAs (122):
hsa-miR-100-3p, hsa-miR-103a-2-5p, hsa-miR-105-3p, hsa-miR-106b-3p, hsa-miR-107, hsa-miR-1184, hsa-miR-1197, hsa-miR-1206, hsa-miR-1207-3p, hsa-miR-1271-5p, hsa-miR-1276, hsa-miR-1283, hsa-miR-1284, hsa-miR-1323, hsa-miR-1324, hsa-miR-136-3p, hsa-miR-138-2-3p, hsa-miR-144-3p, hsa-miR-148a-3p, hsa-miR-15a-3p, hsa-miR-15b-3p, hsa-miR-16-1-3p, hsa-miR-16-2-3p, hsa-miR-182-3p, hsa-miR-183-3p,
hsa-miR-194-5p, hsa-miR-195-3p, hsa-miR-197-3p, hsa-miR-198, hsa-miR-21-3p, hsa-miR-2115-3p, hsa-miR-2116-3p, hsa-miR-216b-5p, hsa-miR-217-5p, hsa-miR-218-2-3p, hsa-miR-219a-1-3p, hsa-miR-26a-1-3p, hsa-miR-26a-2-3p, hsa-miR-299-3p, hsa-miR-29a-3p, hsa-miR-29b-1-5p, hsa-miR-29b-2-5p, hsa-miR-29c-3p, hsa-miR-302b-3p, hsa-miR-302d-3p, hsa-miR-3065-3p, hsa-miR-3074-3p, hsa-miR-3120-3p, hsa-miR-3128, hsa-miR-3135a,
hsa-miR-3145-3p, hsa-miR-3146, hsa-miR-3160-3p, hsa-miR-3161, hsa-miR-320a-3p, hsa-miR-320b, hsa-miR-320c, hsa-miR-320d, hsa-miR-323a-3p, hsa-miR-330-3p, hsa-miR-338-3p, hsa-miR-34a-3p, hsa-miR-361-3p, hsa-miR-365a-3p, hsa-miR-373-3p, hsa-miR-374a-3p, hsa-miR-383-5p, hsa-miR-421, hsa-miR-424-3p, hsa-miR-425-3p, hsa-miR-4261, hsa-miR-4268, hsa-miR-4279, hsa-miR-4291, hsa-miR-452-3p,
hsa-miR-4782-3p, hsa-miR-483-3p, hsa-miR-494-3p, hsa-miR-495-3p, hsa-miR-497-3p, hsa-miR-498-5p, hsa-miR-503-5p, hsa-miR-508-3p, hsa-miR-509-3-5p, hsa-miR-509-3p, hsa-miR-513b-5p, hsa-miR-514a-3p, hsa-miR-514b-3p, hsa-miR-518a-3p, hsa-miR-520d-3p, hsa-miR-524-3p, hsa-miR-527, hsa-miR-545-3p, hsa-miR-548b-3p, hsa-miR-548d-3p, hsa-miR-548g-3p, hsa-miR-548m, hsa-miR-548p, hsa-miR-548x-3p, hsa-miR-551b-3p,
hsa-miR-562, hsa-miR-584-5p, hsa-miR-587, hsa-miR-589-3p, hsa-miR-595, hsa-miR-600, hsa-miR-616-3p, hsa-miR-629-3p, hsa-miR-646, hsa-miR-6766-3p, hsa-miR-6807-3p, hsa-miR-6838-5p, hsa-miR-7-1-3p, hsa-miR-7-2-3p, hsa-miR-802, hsa-miR-877-3p, hsa-miR-888-3p, hsa-miR-889-3p, hsa-miR-9-3p, hsa-miR-96-3p, hsa-miR-99a-3p, hsa-miR-99b-3p
